Organism: Mus musculus
Source: Gene Ontology annotations
Aspect: biological process
Evidence codes: IMP mutant phenotype

Genes annotated directly (1):
- Sp7 (Sp7 transcription factor 7): involved in, IMP (part of gene expression; part of diphosphate metabolic process; part of cementum mineralization; occurs in cementum) PMID:31059863

Further genes annotated to more specific terms (237):
Cast, Smad3, Tmem106b, Sfrp2, Gpsm1, Serpinb1c, Angptl4, Ripor1, Itgb1, Rhoc, Slc27a4, Arhgef16, Rcn3, Syde1, Ntrk2, Rgs16, Arhgap42, Icam1, Cav1, Hpca, Ppp1r17, Tmem225, Ccn1, Spink2, Bmp2,
Crb2, Apoa1, Mmp2, Psenen, Fabp1, Epm2a, Lepr, Sema4d, Mkks, Rhog, Arrb1, Mtss2, Serpina1d, Mmut, Itga6, Rgs10, Mtmr9, Coro1c, Itga2, Tbc1d2, Bin1, Tmem132c, Prkcz, Arfgef1, Serpina1b,
Rab3gap2, Rcc2, Snx18, Rack1, Pnlip, Dab2ip, Fgfr2, Als2, Tmed2, Serpinb1a, Rgs1, Rgp1, Nedd9, Timp2, Rapgef2, Arhgef19, Nos1, Sh3bp1, Tsc1, Snx9, Dock10, Spink6, Kalrn, Ralbp1, Pla2g5,
Asap3, Sipa1l1, Serpinb1b, Usp6nl, Tiam1, S100a10, Egln1, Rangap1, Prelid1, Por, Arhgap24, Wrn, Plxnb2, Ntrk1, Tbc1d20, Bag4, Arhgap44, Rrp1b, Arhgef7, Mast3, Nos3, Renbp, Sgsm3, Rap1gds1, Dock9,
Ndel1, Scrib, Ezh2, Crk, Arrb2, Net1, Rtn4r, Srgap2, Antxr1, Gm2a, S1pr1, Rhoa, Tbc1d10b, Snx13, Map2k1, Ptk2b, Serpine2, Itgb1bp1, Svbp, Eif2b4, A2m, Tbc1d15, Apc2, Stfa2, Dock8,
Serpina1a, Arhgap11a, Rasgrp2, Ralgapa1, Dennd1a, Rgma, Lmf1, Ric1, Rpl5, Gapdh, Dennd1b, Pip5k1a, Amot, Prss22, Epha4, Rab11fip2, Serpina1e, Akt2, Myo9b, Ngef, Sh3bp4, Mex3b, Ripor2, Rgs6, Gna13,
Gnao1, Thy1, Eif2b1, Apoa2, Rasgrp1, Pycard, Grn, Spry2, Chp1, Abr, Pecam1, Rgs4, Crkl, Epha2, Eppin, Ttc8, Rapgef1, Akirin2, Chn1, Grhl3, Rap1a, Dock11, Ppp1r42, Bbs4, Adcyap1,
Odam, Vav1, Serpinb13, Timp1, Prex1, Popdc1, Rasgrf1, Lrrk2, Serpine1, Fetub, Evi5l, Cdk5rap3, F2rl1, Spink1, Atp5if1, Plin5, Spry1, Evi5, Bcr, Fgfr3, Uri1, Arpp19, Ccdc159, Ralgapb, Plxnb1,
Spock3, Ptprn2, Ecm1, Usp17le, Stfa1, Amph, Bcar3, Lrch1, Prtn3, Spink5, Arl2, Arhgef5, Psap, Arhgap35, Rap1gap, Iqsec3, Rgn, Ect2, Ccdc125, Arap1, Ralgapa2, Serpinb8, Plxnb3, Rgs8, Rapgef3,
Tank, Nf1, Rgs7, Chp2, Camk2b, Zc3h15, Tbc1d30, Eif2s1, Rgs14, Tbc1d7, Vsir, Angptl8

GO term: regulation of hydrolase activity
Any process that modulates the frequency, rate or extent of hydrolase activity, the catalysis of the hydrolysis of various bonds, e.g. C-O, C-N, C-C, phosphoric anhydride bonds, etc. Hydrolase is the systematic name for any enzyme of EC class 3.
Identifier: GO:0051336
Synonyms: hydrolase regulator
Parent terms: is a regulation of catalytic activity
Child terms with annotated genes: regulation of phospholipase activity (7); regulation of phosphatase activity (19); regulation of GTPase activity (149); positive regulation of hydrolase activity (146); negative regulation of hydrolase activity (77); regulation of peptidase activity (41)
